microRNA set: MEGF11
Species: Homo sapiens
Database: miEAA, miRTarBase mature

microRNAs (1):
hsa-miR-335-5p
